GO term: integrin alphav-beta6 complex
Species: Bos taurus
Database: Gene Ontology annotations
Description: An integrin complex that comprises one alphav subunit and one beta6 subunit.
Identifier: GO:0034685
Synonyms: alphav-beta6 integrin complex
Parent terms: is a integrin complex
Aspect: cellular component
Evidence codes: IBA biological aspect of ancestor; IEA electronic annotation; ISS sequence or structural similarity

Genes annotated directly (2):
- ITGAV (integrin subunit alpha V): part of, IEA; ISS
- ITGB6 (integrin subunit beta 6): part of, ISS; IBA; IEA
